Phenotype: decreased meiotic DNA double-strand break resection
Species: Schizosaccharomyces pombe
Database: PomBase single-locus phenotype annotations
Description: A cellular process phenotype in which meiotic DNA double-strand break resection is decreased. Meiotic DNA double-strand break resection is the process by which long-tract single-stranded 3'-end DNA is generated by removal of bases from a 5' end from which SPO11/Rec12-oligonucleotide complexes have been removed.
Identifier: FYPO:0005059
Synonyms: decreased meiotic DNA double-strand break resectioning; reduced meiotic DNA double-strand break resection
Parent terms: is a abnormal meiotic recombination

Genes whose perturbation gives this phenotype (1):
- ctp1 (CtIP family endonuclease): ctp1delta (deletion, gel electrophoresis) PMID:26130711
